Organism: Mus musculus
Source: miEAA, miRTarBase mature

microRNAs (1):
- mmu-miR-29b-1-5p

microRNA set: Gli1
